Organism: Homo sapiens
Source: Harmonizome dataset InterPro Predicted Protein Domain Annotations
Set type: protein domain
Association: protein-protein domain associations by sequence similarity to domain signatures
Measurement: association by computational motif search

Genes (8):
- A2M (alpha-2-macroglobulin)
- A2ML1 (alpha-2-macroglobulin like 1)
- C3 (complement C3)
- C4A (complement C4A (Chido/Rodgers blood group))
- C4B_2 (complement component 4B (Chido/Rodgers blood group), copy 2)
- C5 (complement C5)
- CD109 (CD109 molecule)
- CPAMD8 (C3 and PZP like alpha-2-macroglobulin domain containing 8)

Gene set: Alpha-macroglobulin complement component
Link: https://www.ebi.ac.uk/interpro/entry/IPR011626
